DNA polymerase III complex
Homo sapiens, Harmonizome dataset GO Cellular Component Annotations 2025

The DNA polymerase III holoenzyme is a complex that contains 10 different types of subunits. These subunits are organized into 3 functionally essential sub-assemblies: the pol III core, the beta sliding clamp processivity factor and the clamp-loading complex. The pol III core carries out the polymerase and the 3'-5' exonuclease proofreading activities. The polymerase is tethered to the template via the sliding clamp processivity factor. The clamp-loading complex assembles the beta processivity factor onto the primer template and plays a central role in the organization and communication at the replication fork. (Gene Ontology, GO_0009360)

Link: http://amigo.geneontology.org/amigo/term/GO:0009360
Set type: cellular component
Association: gene-cellular component associations from curated gene annotations
Measurement: association by literature curation

Genes (1):
- CRCP (CGRP receptor component)
